# GO0032735 positive regulation of interleukin 12 production

Organism: Homo sapiens
Source: miEAA, miRWalk GO mature

microRNAs (34):
- hsa-let-7d-5p
- hsa-let-7i
- hsa-let-7i-5p
- hsa-miR-1-3p
- hsa-miR-105-5p
- hsa-miR-106b-5p
- hsa-miR-124-3p
- hsa-miR-125b-5p
- hsa-miR-145-5p
- hsa-miR-146a-5p
- hsa-miR-148a-3p
- hsa-miR-148b-3p
- hsa-miR-152-3p
- hsa-miR-155-5p
- hsa-miR-15a-5p
- hsa-miR-15b-5p
- hsa-miR-16-5p
- hsa-miR-197-3p
- hsa-miR-19a-3p
- hsa-miR-19b-3p
- hsa-miR-21-5p
- hsa-miR-214-3p
- hsa-miR-224-5p
- hsa-miR-26b-5p
- hsa-miR-29b-3p
- hsa-miR-30c-5p
- hsa-miR-324-5p
- hsa-miR-331-3p
- hsa-miR-335-5p
- hsa-miR-409-3p
- hsa-miR-423-5p
- hsa-miR-486-5p
- hsa-miR-744-5p
- hsa-miR-9-5p
